Organism: Homo sapiens
Source: miEAA, miRWalk GO mature

microRNAs (14):
- hsa-miR-106b-5p
- hsa-miR-122-5p
- hsa-miR-17-5p
- hsa-miR-186-5p
- hsa-miR-18a-3p
- hsa-miR-193b-3p
- hsa-miR-21-5p
- hsa-miR-210-3p
- hsa-miR-26b-5p
- hsa-miR-296-3p
- hsa-miR-330-5p
- hsa-miR-335-5p
- hsa-miR-615-3p
- hsa-miR-93-5p

microRNA set: GO0035725 sodium ion transmembrane transport
